protein transport along microtubule
Bos taurus, Gene Ontology annotations

The directed movement of a protein along a microtubule, mediated by motor proteins.

Identifier: GO:0098840
Parent terms: is a intracellular protein transport; is a transport along microtubule; is a microtubule-based protein transport
Child terms with annotated genes: axo-dendritic protein transport (6); intramanchette transport (1)
Aspect: biological process
Evidence codes: IEA electronic annotation; ISS sequence or structural similarity

Genes annotated directly (1):
- CLIP3 (CAP-Gly domain containing linker protein 3): involved in, ISS; IEA

Further genes annotated to more specific terms (7):
BLOC1S6 DLG2 HSPB1 MAP1A NETO1 RAB27B SPAG17
